GO term: midbrain development
Species: Danio rerio
Database: Gene Ontology annotations
Description: The process whose specific outcome is the progression of the midbrain over time, from its formation to the mature structure. The midbrain is the middle division of the three primary divisions of the developing chordate brain or the corresponding part of the adult brain (in vertebrates, includes a ventral part containing the cerebral peduncles and a dorsal tectum containing the corpora quadrigemina and that surrounds the aqueduct of Sylvius connecting the third and fourth ventricles).
Identifier: GO:0030901
Synonyms: mesencephalon development
Parent terms: is a animal gross anatomical part developmental process; part of brain development
Child terms with annotated genes: cell proliferation in midbrain (2); corpora quadrigemina development (1); midbrain morphogenesis (2)
Aspect: biological process
Evidence codes: IBA biological aspect of ancestor; IEA electronic annotation; IGI genetic interaction; IMP mutant phenotype

Genes annotated directly (30):
- cdh2 (cadherin 2, type 1, N-cadherin (neuronal)): acts upstream of or within, IMP PMID:12091300; IMP PMID:15108318
- chd8 (chromodomain helicase DNA binding protein 8): involved in, IMP PMID:24998929
- csrnp1b (cysteine and serine rich nuclear protein 1b): acts upstream of or within, IMP PMID:19544579
- dla (deltaA): acts upstream of or within, IGI with ZFIN:ZDB-GENO-120731-2 PMID:21148001
- dlb (deltaB): acts upstream of or within, IGI with ZFIN:ZDB-GENO-120731-2 PMID:21148001
- dmbx1a (diencephalon/mesencephalon homeobox 1a): acts upstream of or within, IMP PMID:12142024; IMP PMID:20860823 | involved in, IEA
- dmbx1b (diencephalon/mesencephalon homeobox 1b): acts upstream of or within, IMP PMID:20860823 | involved in, IEA
- en2a (engrailed homeobox 2a): acts upstream of or within, IGI with en2b, fgf8a PMID:12917294 | involved in, IEA
- en2b (engrailed homeobox 2b): acts upstream of or within, IGI with en2a, fgf8a PMID:12917294 | involved in, IEA
- fgf3 (fibroblast growth factor 3): acts upstream of or within, IGI with ZFIN:ZDB-MRPHLNO-041109-4, ZFIN:ZDB-MRPHLNO-050714-1 PMID:23789101
- fgf8a (fibroblast growth factor 8a): acts upstream of or within, IGI with en2a, en2b PMID:12917294; IGI with pax2a PMID:12917294; IMP PMID:12917294; IGI with ZFIN:ZDB-MRPHLNO-041109-4, ZFIN:ZDB-MRPHLNO-050714-1 PMID:23789101
- fgfr2 (fibroblast growth factor receptor 2): acts upstream of or within, IMP PMID:23789101
- fsta (follistatin a): acts upstream of or within, IMP PMID:20194436
- katnb1 (katanin regulatory subunit B1): acts upstream of or within, IMP PMID:25521378
- kdm7aa (lysine demethylase 7A a): acts upstream of or within, IGI with ZFIN:ZDB-MRPHLNO-100426-16, ZFIN:ZDB-MRPHLNO-100426-3 PMID:20194436 | involved in, IMP PMID:20194436
- kdm7ab (lysine demethylase 7A b): acts upstream of or within, IGI with ZFIN:ZDB-MRPHLNO-100426-15, ZFIN:ZDB-MRPHLNO-100426-19 PMID:20194436 | involved in, IMP PMID:20194436
- med12 (mediator complex subunit 12): acts upstream of or within, IMP PMID:16344459
- mixl1 (Mix paired-like homeobox): involved in, IBA
- nlk2 (nemo-like kinase, type 2): acts upstream of or within, IMP PMID:22373574
- otx1 (orthodenticle homeobox 1): involved in, IBA
- otx2a (orthodenticle homeobox 2a): acts upstream of or within, IGI with ZFIN:ZDB-MRPHLNO-060620-3, ZFIN:ZDB-MRPHLNO-060620-5 PMID:16611693 | involved in, IBA
- otx2b (orthodenticle homeobox 2b): acts upstream of or within, IGI with ZFIN:ZDB-MRPHLNO-060620-3, ZFIN:ZDB-MRPHLNO-060620-5 PMID:16611693
- pbx2 (pre-B-cell leukemia homeobox 2): acts upstream of or within, IGI with ZFIN:ZDB-GENO-071026-2, ZFIN:ZDB-MRPHLNO-070529-1, ZFIN:ZDB-MRPHLNO-070529-3 PMID:17634100
- snx27a (sorting nexin 27a): acts upstream of or within, IMP PMID:34462354
- taf1 (TAF1 RNA polymerase II, TATA box binding protein (TBP)-associated factor): acts upstream of or within, IMP PMID:26637982
- taok2b (TAO kinase 2b): acts upstream of or within, IMP PMID:22566537
- tcf7 (transcription factor 7): involved in, IEA
- tcf7l1a (transcription factor 7 like 1a): acts upstream of or within, IMP PMID:17215296 | involved in, IEA
- tcf7l1b (transcription factor 7 like 1b): acts upstream of or within, IMP PMID:17215296 | involved in, IEA
- tcf7l2 (transcription factor 7 like 2): involved in, IEA

Further genes annotated to more specific terms (4):
apc, mast3a, mast3b, fgf16
